GO term: carbohydrate derivative biosynthetic process
Species: Caenorhabditis elegans
Database: Gene Ontology annotations
Description: The chemical reactions and pathways resulting in the formation of carbohydrate derivative.
Identifier: GO:1901137
Synonyms: carbohydrate derivative anabolism; carbohydrate derivative biosynthesis; carbohydrate derivative formation; carbohydrate derivative synthesis
Parent terms: is a biosynthetic process; is a carbohydrate derivative metabolic process
Child terms with annotated genes: aminoglycan biosynthetic process (5); dolichol-linked oligosaccharide biosynthetic process (14); glycoprotein biosynthetic process (141); nucleotide-sugar biosynthetic process (17); glycolipid biosynthetic process (38); glyceraldehyde-3-phosphate biosynthetic process (1); glycerol-3-phosphate biosynthetic process (2); amino sugar biosynthetic process (8); deoxyribose phosphate biosynthetic process (4); ribose phosphate biosynthetic process (94); glycosyl compound biosynthetic process (23)
Aspect: biological process
Further genes annotated only to more specific terms: 308
Evidence codes: IDA direct assay; IEA electronic annotation

Genes annotated directly (4):
- fut-8 (Alpha-(1,6)-fucosyltransferase): involved in, IDA PMID:23754284
- galt-1 (Beta-1,4-galactosyltransferase galt-1): involved in, IDA PMID:23754284
- fut-6 (Alpha-(1,3)-fucosyltransferase fut-6): involved in, IDA PMID:23754284
- fut-1 (Alpha-(1,3)-fucosyltransferase fut-1): involved in, IDA PMID:23754284

Genes annotated directly: involved in, IEA (8):
- adk-1 (Adenosine kinase)
- bre-4 (Beta-1,4-N-acetylgalactosaminyltransferase bre-4)
- gba-1 (Putative glucosylceramidase 1)
- gba-2 (Putative glucosylceramidase 2)
- gba-3 (Putative glucosylceramidase 3)
- gba-4 (Putative glucosylceramidase 4)
- gfat-1 (glutamine--fructose-6-phosphate transaminase (isomerizing))
- sqv-3 (Xylosylprotein 4-beta-galactosyltransferase)
